# Tularemia

Organism: Homo sapiens
Source: Enrichr library Rare Diseases GeneRIF Gene Lists
Set type: genes associated with a disease
Resource: https://www.ncbi.nlm.nih.gov/gene/about-generif

Genes (21):
C3 CST9 FOXP3 GRB2 IFNG IL12B INPP5D ITGB2 LAMP1 MBL2 MIR155 MYD88 NLRP3 NUCLEOLIN P2RX7 PRKCA PRKCB SLC11A1 SLC1A5 SOS2 TLR2
